Necromys amoenus: curated Gene Ontology annotations
Source: UniProt-GOA
Evidence codes: ISS sequence or structural similarity

mitochondrial inner membrane (cellular component, GO:0005743)
- MT-CYB (Cytochrome b): located in, ISS
